Therapeutic Target Database, clinical trial target

Drugs by highest clinical status
Phase 2: HGTV43

Function: These pre-mRNAs carry a recognition sequence called Rev responsive element (RRE) located in the env gene, that is not present in fully spliced viral mRNAs (early transcripts). This function is essential since most viral proteins are translated from unspliced or partially spliced pre-mRNAs which cannot exit the nucleus by the pathway used by fully processed cellular mRNAs. Rev itself is translated from a fully spliced mRNA that readily exits the nucleus. Rev's nuclear localization signal (NLS) binds directly to KPNB1/Importin beta-1 without previous binding to KPNA1/Importin alpha-1. KPNB1 binds to the GDP bound form of RAN (Ran-GDP) and targets Rev to the nucleus. In the nucleus, the conversion from Ran-GDP to Ran-GTP dissociates Rev from KPNB1 and allows Rev's binding to the RRE in viral pre-mRNAs. Rev multimerization on the RRE via cooperative assembly exposes its nuclear export signal (NES) to the surface. Rev can then form a complex with XPO1/CRM1 and Ran-GTP, leading to nuclear export of the complex. Conversion from Ran-GTP to Ran-GDP mediates dissociation of the Rev/RRE/XPO1/RAN complex, so that Rev can return to the nucleus for a subsequent round of export. Beside KPNB1, also seems to interact with TNPO1/Transportin-1, RANBP5/IPO5 and IPO7/RANBP7 for nuclear import. The nucleoporin-like HRB/RIP is an essential cofactor that probably indirectly interacts with Rev to release HIV RNAs from the perinuclear region to the cytoplasm. Escorts unspliced or incompletely spliced viral pre-mRNAs (late transcripts) out of the nucleus of infected cells.
Class: mRNA target
Synonyms: rev (mRNA); Regulator of expression of viral proteins (mRNA); Protein Rev (mRNA); Anti-repression transactivator (mRNA); ART/TRS (mRNA)
Gene: HIV rev mRNA
Target: Human immunodeficiency virus Rev messenger RNA (HIV rev mRNA)
